decreased histone H3-K9 dimethylation at centromere inner repeat during vegetative growth
Schizosaccharomyces pombe, PomBase single-locus phenotype annotations

A cellular process phenotype observed in the vegetative growth phase of the life cycle in which the dimethylation of lysine at position 9 of histone H3 in centromere inner repeat regions occurs to a lower extent than normal.

Identifier: FYPO:0000878
Synonyms: decreased histone H3 K9 dimethylation at centromere inner repeat during vegetative growth; decreased histone H3-K9 dimethylation at centromere imr during vegetative growth; decreased histone H3-K9 dimethylation at centromere inner repeat region during vegetative growth; decreased histone H3K9 dimethylation at centromere inner repeat during vegetative growth; decreased histone H3K9me2 at centromere inner repeat during vegetative growth; reduced histone H3-K9 dimethylation at centromere inner repeat during vegetative growth
Parent terms: is a abnormal histone H3-K9 dimethylation at centromere inner repeat during vegetative growth; is a decreased histone H3-K9 dimethylation at centromere during vegetative growth

Genes whose perturbation gives this phenotype (4):
- cid14 (TRAMP complex poly(A) polymerase subunit Cid14): cid14delta (deletion, Chromatin immunoprecipitation experiment) PMID:30652128
- ers1 (RNA-silencing factor Ers1): ers1delta (deletion, reporter gene assay) PMID:18658154
- lem2 (LEM domain nuclear inner membrane protein Heh1/Lem2): lem2delta (deletion, Chromatin immunoprecipitation experiment) PMID:27334362
- rpb1 (DNA-directed RNA polymerase II subunit Rpb1): rpb1-CTD-S7A(r5-r29) (amino_acid_mutation, Not assayed or wild type, Chromatin immunoprecipitation experiment) PMID:30652128
